Organism: Homo sapiens
Source: GTRD 20.06 (part 3 of 3)
Method: at least one ChIP-seq meta-cluster of the factor in the promoter, -1000 to +100 bp from the transcription start site

Bound genes, continued:
PKIB, PKM, PKMYT1, PKNOX1, PKP4, PLA2G15, PLA2G4C, PLA2G6, PLAA, PLAG1, PLAT, PLAUR, PLCD1, PLCD3, PLCG1, PLCXD1, PLD1, PLEC, PLEKHA6, PLEKHA7, PLEKHA8, PLEKHA8P1, PLEKHG2, PLEKHH3, PLEKHJ1,
PLEKHM3, PLEKHO1, PLGRKT, PLIN5, PLK1, PLK4, PLOD3, PLPBP, PLPP1, PLPP5, PLRG1, PLSCR1, PLXDC1, PMAIP1, PMEL, PMF1, PMF1-BGLAP, PMM1, PMP22, PMS1, PMS2, PMS2P3, PMS2P4, PNISR, PNKP,
PNN, PNO1, PNPLA6, PNPLA8, PNPO, PNRC1, PNRC1-DT, PNRC2, POC1A, POC1B-GALNT4, POC5, POGK, POGLUT1, POGLUT2, POGLUT3, POGZ, POLA1, POLA2, POLB, POLD1, POLD2, POLD3, POLD4, POLDIP2, POLDIP3,
POLE, POLE3, POLG, POLG-DT, POLH, POLI, POLK, POLM, POLN, POLQ, POLR1A, POLR1B, POLR1C, POLR1E, POLR1F, POLR1G, POLR2B, POLR2E, POLR2H, POLR2I, POLR2J4, POLR2K, POLR2M, POLR3B, POLR3D,
POLR3K, POLRMT, POM121, POMT2, PON2, POP4, POP5, POP7, POT1, POU2F1, POU6F1, PPA1, PPAN, PPAN-P2RY11, PPARD, PPAT, PPCDC, PPCS, PPFIA3, PPFIA4, PPHLN1, PPIA, PPIB, PPID, PPIE,
PPIF, PPIG, PPIH, PPIL1, PPIL2, PPIL3, PPIL4, PPIP5K2, PPM1B, PPM1D, PPM1F, PPME1, PPOX, PPP1CB, PPP1R10, PPP1R11, PPP1R12A, PPP1R12A-AS1, PPP1R12B, PPP1R15A, PPP1R15B, PPP1R18, PPP1R21, PPP1R35, PPP1R3D,
PPP1R3F, PPP1R7, PPP1R8, PPP2CA, PPP2R1A, PPP2R1B, PPP2R3B, PPP2R3C, PPP2R5A, PPP2R5B, PPP2R5C, PPP2R5E, PPP3R1, PPP4R3A, PPP4R3B, PPP4R3B-DT, PPP5C, PPP5D1P, PPP6C, PPT1, PPWD1, PQBP1, PRADC1, PRC1, PRCP,
PRDM10, PRDM10-DT, PRDX1, PRDX3, PRDX5, PRECSIT, PREP, PREPL, PRICKLE2-AS3, PRIM1, PRIM2, PRIMPOL, PRKAA1, PRKACA, PRKAG1, PRKAR1A, PRKCH, PRKCI, PRKCSH, PRKCZ, PRKDC, PRKRA, PRKRIP1, PRLH, PRMT1,
PRMT2, PRMT2IP, PRMT3, PRMT5, PRMT5-DT, PRMT7, PRORP, PRORSD1P, PROS1, PROSER1, PROSER3, PRPF3, PRPF31, PRPF38A, PRPF38B, PRPF39, PRPF39-DT, PRPF4, PRPF40A, PRPF40B, PRPF6, PRPS1, PRPSAP1, PRR11, PRR14,
PRR3, PRRC1, PRRC2A, PRRT2, PRTFDC1, PRXL2B, PSAT1, PSENEN, PSKH1, PSMA1, PSMA3, PSMA3-AS1, PSMA4, PSMA5, PSMA6, PSMB3, PSMB4, PSMB5, PSMB6, PSMB8, PSMB9, PSMC1, PSMC2, PSMC3, PSMC3IP,
PSMC4, PSMC5, PSMC6, PSMD1, PSMD12, PSMD13, PSMD14, PSMD14-DT, PSMD2, PSMD4, PSMD5, PSMD7, PSMD7-DT, PSMD9, PSME3, PSMF1, PSMG1, PSMG2, PSMG4, PSPC1, PSPH, PSRC1, PSTK, PTBP1, PTCD1,
PTCD2, PTCD3, PTGES2, PTGES2-DT, PTGES3, PTGR2, PTGS2, PTK2B, PTMA, PTMS, PTN, PTOV1, PTOV1-AS1, PTP4A1, PTP4A2, PTPDC1, PTPMT1, PTPN11, PTPN14, PTPN2, PTPN21, PTPN23, PTPN4, PTPRG, PTPRG-AS1,
PTPRK, PTPRS, PTRH2, PTRHD1, PTTG1, PUM1, PUM2, PUM3, PURA, PURB, PURG, PUS1, PUS10, PWP1, PWWP2A, PXDN, PXMP2, PXN-AS1, PXYLP1, PYCR2, PYCR3, PYGO1, PYROXD2, QARS1, QNG1,
QPCTL, QRICH1, QRSL1, QSER1, QTRT1, QTRT2, R3HDM1, R3HDM2, R3HDM2-DT, RAB11A, RAB11B, RAB11B-AS1, RAB11FIP2, RAB11FIP5, RAB13, RAB14, RAB18, RAB1A, RAB27A, RAB30, RAB30-DT, RAB33B, RAB33B-AS1, RAB3D, RAB3GAP2,
RAB40C, RAB5A, RAB5C, RAB5IF, RAB6A, RAB7A, RAB8A, RAB8B, RABAC1, RABGEF1, RABGGTA, RABGGTB, RABIF, RABL3, RACGAP1, RACK1, RAD1, RAD17, RAD18, RAD21, RAD21-AS1, RAD23B, RAD51, RAD51-AS1, RAD51AP1,
RAD51B, RAD51C, RAD52, RAD54B, RAD54L, RAD9A, RAD9B, RAE1, RAET1K, RALGAPA1, RALGAPA2, RALY, RAMAC, RAN, RANBP1, RANBP10, RANBP3, RANBP3-DT, RANBP6, RANBP9, RANGAP1, RANGRF, RAP1GDS1, RAP2A, RAP2B,
RAPGEF3, RAPGEF6, RARA, RARS2, RASAL2, RASAL2-AS1, RASGEF1B, RASSF1-AS1, RAVER1, RB1, RB1-DT, RBBP4, RBBP5, RBBP6, RBBP7, RBCK1, RBFA, RBKS, RBL1, RBM12, RBM12B, RBM12B-DT, RBM14, RBM14-RBM4, RBM15,
RBM15-AS1, RBM17, RBM18, RBM19, RBM22, RBM23, RBM25, RBM26, RBM26-AS1, RBM27, RBM27-POU4F3, RBM28, RBM3, RBM33, RBM33-DT, RBM34, RBM39, RBM4, RBM42, RBM48, RBM4B, RBM5, RBM6, RBM7, RBM8A,
RBMX, RBP1, RBPJ, RBPMS2, RBSN, RC3H1-DT, RC3H2, RCAN1, RCAN3, RCBTB2, RCC1, RCC1L, RCCD1, RCHY1, RCL1, RCN3, RDH10-AS1, RDH5, RDM1, RDM1P5, RDX, RECQL, RECQL4, RECQL5, REEP4,
REEP6, REL, REL-DT, RELA, RELCH, RELL1, RER1, RERE, RETREG2, RETSAT, REV3L, REXO1, REXO2, REXO4, REXO5, RFC1, RFC2, RFC3, RFC4, RFC5, RFT1, RFTN2, RFWD3, RFX1, RFX2,
RFX3, RFX5, RFX8, RFXANK, RGL1, RGL2, RGMB, RGMB-AS1, RGS14, RGS2, RGS3, RGS5, RHBDD3, RHCE, RHEB, RHEBL1, RHNO1, RHOBTB1, RHOC, RHOF, RHOJ, RIBC1, RIBC2, RIC8A, RIC8B,
RIF1, RIMOC1, RIN1, RINT1, RIOK2, RITA1, RLF, RLIM, RMDN1, RMDN3, RMI1, RMI2, RMND1, RN7SK, RN7SKP11, RN7SKP114, RN7SKP175, RN7SL1, RN7SL774P, RN7SL832P, RNA5SP21, RNA5SP283, RNASE4, RNASEH1, RNASEH1-DT,
RNASEH2A, RNASEH2B, RNASEH2C, RNASEK, RNASEK-C17orf49, RND2, RND3, RNF11, RNF121, RNF123, RNF13, RNF138, RNF139, RNF139-DT, RNF14, RNF141, RNF149, RNF150, RNF157-AS1, RNF167, RNF168, RNF181, RNF187, RNF20, RNF220,
RNF227, RNF24, RNF26, RNF34, RNF40, RNF41, RNF44, RNF5, RNF6, RNFT2, RNH1, RNMT, RNPC3, RNPC3-DT, RNPEP, RNPS1, RNU11, RNU12, RNU2-17P, RNU2-2, RNU2-51P, RNU4-2, RNU5D-1, RNU6-1, RNU6-1276P,
RNU6-921P, RNU6-92P, RNU6ATAC, RNU7-1, RNU7-27P, RNVU1-14, RNVU1-15, RNVU1-2A, RNVU1-6, RO60, ROBO3, ROCK2, ROR2, RORA-AS1, RPA2, RPA3, RPAIN, RPAP2, RPAP3, RPE, RPF1, RPF2, RPGRIP1L, RPIA, RPL10,
RPL10A, RPL11, RPL12, RPL13, RPL13A, RPL15, RPL17, RPL17-C18orf32, RPL18, RPL21, RPL22, RPL22L1, RPL23, RPL23A, RPL23AP79, RPL24, RPL26, RPL26L1, RPL26L1-AS1, RPL27, RPL27A, RPL28, RPL29, RPL31, RPL32,
RPL32P3, RPL35, RPL35A, RPL36, RPL38, RPL39L, RPL4, RPL41, RPL5, RPL5P24, RPL6, RPL7, RPL7A, RPL7L1, RPL9, RPLP0, RPLP1, RPLP2, RPN1, RPN2, RPP14, RPP25L, RPP30, RPP38, RPP38-DT,
RPP40, RPPH1, RPRD1A, RPRD1B, RPRD2, RPS10, RPS10-NUDT3, RPS11, RPS12, RPS13, RPS14, RPS15, RPS15A, RPS16, RPS17, RPS18, RPS19, RPS19BP1, RPS2, RPS20, RPS20P29, RPS21, RPS21-DT, RPS23, RPS25,
RPS26, RPS27, RPS27A, RPS27L, RPS28, RPS29, RPS3, RPS3A, RPS4X, RPS5, RPS6, RPS6KA1, RPS6KA5, RPS6KB1, RPS6KB2, RPS6KC1, RPS7, RPS8, RPS9, RPSA, RPUSD1, RPUSD2, RRAGA, RRAGB, RRAGC,
RRAGC-DT, RRAS, RREB1, RRM1, RRM2, RRM2B, RRN3, RRP12, RRP15, RRP7A, RRP8, RRP9, RRS1, RRS1-DT, RSBN1, RSL1D1, RSL24D1, RSPH14, RSPH3, RSPH4A, RSRC1, RSRC2, RSRP1, RSU1, RTBDN,
RTEL1, RTEL1-TNFRSF6B, RTF2, RTKN, RTKN2, RTN4, RTN4IP1, RTRAF, RTTN, RUFY1, RUMY1, RUMY2, RUNDC3B, RUSC1, RUSC1-AS1, RUSC2, RUSF1, RUSF1-DT, RUVBL2, RWDD1, RXRB, RXYLT1, RYK, S100A1, S100A13,
S100A2, S100A6, S100PBP, SAAL1, SAC3D1, SACK1D, SACM1L, SAE1, SAFB, SAFB2, SALL2, SAMD10, SAMHD1, SAP30, SAP30-DT, SAP30BP, SAPCD2, SAR1A, SAR1B, SARAF, SARNP, SARS1, SARS2, SART1, SART3,
SASS6, SAXO1, SAXO6, SBDS, SBF2, SBNO1, SBNO2, SC5D, SCAF1, SCAF11, SCAI, SCAMP1, SCAMP1-AS1, SCAMP2, SCAMP3, SCAMP4, SCAND1, SCAP, SCAPER, SCARA3, SCARB1, SCARNA16, SCARNA17, SCARNA2, SCD,
SCFD1, SCFD2, SCLT1, SCLY, SCML1, SCNN1A, SCO1, SCO2, SCRIB, SCRN3, SCYL2, SCYL3, SDCBP2, SDE2, SDF2, SDF2L1, SDF4, SDHAF1, SDHAF2, SDHAF3, SDHD, SDR39U1, SDSL, SEC11A, SEC13,
SEC14L1, SEC1P, SEC22A, SEC22B, SEC22C, SEC23A, SEC23IP, SEC24A, SEC24B, SEC24C, SEC24D, SEC31A, SEC61A1, SEC62, SEC63, SECISBP2, SECISBP2L, SELENOF, SELENOH, SELENOI, SELENOM, SEMA3B, SEMA3F-AS1, SEMA4C, SEMA5B,
SENP1, SENP2, SEPSECS, SEPTIN10, SEPTIN11, SEPTIN2, SEPTIN7, SEPTIN7-DT, SEPTIN7P13, SEPTIN7P2, SEPTIN9, SERBP1, SERF2, SERHL2, SERP1, SERPINB8, SERPINI1, SERTAD1, SERTAD3, SESN1, SET, SETD1A, SETD3, SETD4, SETD5,
SETD6, SETD9, SETDB2, SETMAR, SF1, SF3A2, SF3A3, SF3B1, SF3B2, SF3B3, SF3B4, SF3B5, SFI1, SFMBT1, SFPQ, SFR1, SFSWAP, SFT2D1, SFT2D3, SFXN2, SFXN5, SGCE, SGF29, SGK1, SGK3,
SGO1, SGO2, SGTA, SH2B1, SH2D6, SH3BP5L, SH3GL1, SH3TC1, SH3YL1, SHARPIN, SHC1, SHC4, SHCBP1, SHF, SHKBP1, SHLD1, SHLD2, SHLD3, SHMT1, SHMT2, SHOC2, SHPK, SHQ1, SIAE, SIAH2,
SIK2, SIK3, SIL1, SIN3A, SINHCAF, SIPA1, SIPA1L1, SIPA1L3, SIRAL2, SIRT1, SIRT2, SIRT3, SIRT4, SIRT6, SIVA1, SIX1, SIX5, SKA1, SKA2, SKA3, SKAP2, SKIC2, SKIC3, SKIC8, SKIDA1,
SKP2, SLAIN2, SLBP, SLC10A7, SLC12A4, SLC15A3, SLC15A4, SLC16A1, SLC16A13, SLC16A7, SLC17A7, SLC19A2, SLC1A3, SLC1A5, SLC22A4, SLC24A1, SLC25A11, SLC25A12, SLC25A14, SLC25A16, SLC25A17, SLC25A19, SLC25A21, SLC25A25, SLC25A26,
SLC25A28, SLC25A3, SLC25A32, SLC25A36, SLC25A40, SLC25A42, SLC25A44, SLC25A51, SLC25A6, SLC26A2, SLC28A2-AS1, SLC29A1, SLC2A1, SLC2A1-DT, SLC2A3, SLC2A4, SLC2A8, SLC2A9, SLC30A5, SLC30A6, SLC30A6-DT, SLC30A7, SLC30A9, SLC31A1, SLC35A1,
SLC35A3, SLC35A4, SLC35A5, SLC35B1, SLC35B2, SLC35B3, SLC35B4, SLC35D2, SLC35F6, SLC35H1, SLC36A1, SLC36A4, SLC37A2, SLC38A1, SLC38A2, SLC38A2-AS1, SLC38A4-AS1, SLC38A6, SLC38A7, SLC38A9, SLC39A1, SLC39A10, SLC39A11, SLC39A13, SLC39A13-AS1,
SLC39A14, SLC39A3, SLC39A6, SLC39A7, SLC39A9, SLC3A2, SLC43A1, SLC43A2, SLC44A1, SLC49A4, SLC4A1AP, SLC50A1, SLC5A6, SLC61A1, SLC75A1, SLC7A6, SLC7A6OS, SLC7A7, SLC9A5, SLC9B1, SLCO4A1, SLF1, SLF2, SLFN11, SLFN5,
SLIRP-OT1, SLMAP, SLTM, SLU7, SLX4IP, SLX9, SMAD2, SMAD4, SMAD6, SMARCA2, SMARCA4, SMARCAD1, SMARCAD1-DT, SMARCC1, SMARCE1, SMC1A, SMC1B, SMC2, SMC3, SMC4, SMC5, SMC6, SMCHD1, SMCR8, SMDT1,
SMG5, SMG7, SMG7-AS1, SMG8, SMG9, SMIM10, SMIM13, SMIM14, SMIM14-DT, SMIM2-AS1, SMIM20, SMIM26, SMIM29, SMIM29-AS1, SMNDC1, SMPD1, SMPD4, SMU1, SMYD5, SNAI1, SNAP23, SNAP47, SNAPC3, SNAPIN, SND1,
SNF8, SNHG1, SNHG10, SNHG11, SNHG12, SNHG15, SNHG16, SNHG17, SNHG19, SNHG20, SNHG25, SNHG26, SNHG29, SNHG3, SNHG31, SNHG32, SNHG33, SNHG4, SNHG5, SNHG7, SNHG8, SNIP1, SNORA16A, SNORA24, SNORA50C,
SNORA57, SNORA78, SNORA84, SNORA9, SNORD101, SNORD104, SNORD12C, SNORD15A, SNORD1C, SNORD25, SNORD26, SNORD27, SNORD42B, SNORD45C, SNORD48, SNORD54, SNORD55, SNORD58B, SNORD59A, SNORD60, SNORD84, SNORD95, SNRNP200, SNRNP25, SNRNP27,
SNRNP40, SNRNP48, SNRNP70, SNRPA, SNRPA1, SNRPA1-DT, SNRPB, SNRPB2, SNRPC, SNRPD1, SNRPD2, SNRPD3, SNRPE, SNRPF, SNRPF-DT, SNRPG, SNTB2, SNU13, SNUPN, SNX1, SNX15, SNX2, SNX21, SNX24, SNX32,
SNX4, SNX5, SNX8, SOAT1, SOCS4, SOCS7, SOD2, SON, SORBS3, SOWAHC, SOX6, SP1, SP100, SP2, SP4, SPA17, SPACA9, SPAG16, SPAG5, SPAG7, SPAG9, SPARC, SPART, SPART-AS1, SPAST,
SPATA17, SPATA2, SPATA33, SPATA41, SPATA7, SPATC1L, SPATS2, SPC24, SPC25, SPCS2, SPCS3-AS1, SPDL1, SPDYC, SPECC1, SPECC1L, SPECC1L-ADORA2A, SPEN, SPG11, SPHK2, SPICE1, SPIDR, SPIN1, SPIN3, SPINDOC, SPMAP2L,
SPNS1, SPON2, SPOP, SPOUT1, SPPL2A, SPRED1, SPRED2, SPRING1, SPRTN, SPRY4, SPRYD4, SPRYD7, SPSB1, SPSB3, SPTAN1, SPTBN4, SPTLC2, SPTY2D1, SRBD1, SRCAP, SRCAP-AS1, SRD5A1, SREK1, SREK1IP1, SRFBP1,
SRGAP2, SRGAP2C, SRGAP3, SRP14, SRP14-DT, SRP19, SRP54, SRP68, SRP9, SRPK1, SRPRA, SRPRB, SRRD, SRRM1, SRRM2, SRRM2-AS1, SRRM5, SRRT, SRSF1, SRSF10, SRSF11, SRSF2, SRSF3, SRSF4, SRSF5,
SRSF6, SRSF7, SRSF9, SS18, SSBP1, SSBP2, SSBP3, SSR2, SSR3, SSRP1, SSU72, SSU72-AS1, ST13, ST20, ST20-MTHFS, ST3GAL2, ST3GAL3, ST7-AS1, ST7-OT4, ST7L, STAG1, STAG1-DT, STAG2, STAG3, STAG3L3,
STAG3L4, STAM, STAM-DT, STAM2, STAP2, STARD10, STARD3, STARD3NL, STARD6, STARD7, STAT1, STAT2, STAT3, STC1, STIL, STIP1, STK11IP, STK16, STK17A, STK17B, STK35, STK4, STK4-DT, STK40, STMN1,
STMN3, STMP1, STOML2, STPG1, STPG2, STRADA, STRADB, STRAP, STRN, STRN3, STRN4, STT3A, STT3A-AS1, STT3B, STUB1, STUB1-DT, STX10, STX16, STX16-NPEPL1, STX18, STX18-AS1, STX5, STX5-DT, STXBP3, STXBP4,
STXBP5-AS1, STYX, STYXL1, SUB1, SUCLG1, SUCLG2, SUCLG2-DT, SUCO, SUGCT, SUGT1, SUGT1-DT, SUGT1P1, SUMF2, SUMO1, SUMO2, SUN1, SUPT16H, SUPT3H, SUPT4H1, SUPT5H, SUPT6H, SUPT7L, SUPV3L1, SUV39H2, SUZ12,
SVBP, SVIP, SWI5, SWSAP1, SYAP1, SYCE2, SYCP2, SYDE1, SYF2, SYMPK, SYNCRIP, SYNE1, SYNGR4, SYP, SYPL1P2, SYS1, SYS1-DBNDD2, SYTL2, SYVN1, SZRD1, TACC1, TACC3, TACO1, TADA1, TADA2A,
TADA2B, TAF1, TAF11, TAF12, TAF13, TAF1A, TAF1A-AS1, TAF1D, TAF5, TAF6, TAF7, TAF8, TAF9, TAFA2, TAGAP-AS1, TAGLN2, TANGO2, TANGO6, TANK, TAOK1, TAOK2, TAPBPL, TARBP2, TARDBP, TARS1,
TARS2, TAS1R1, TATDN1, TATDN2, TATDN3, TAX1BP1, TBC1D10A, TBC1D10B, TBC1D12, TBC1D15, TBC1D16, TBC1D17, TBC1D19, TBC1D2, TBC1D22A, TBC1D24, TBC1D31, TBC1D32, TBC1D5, TBC1D8B, TBCB, TBCC, TBCCD1, TBCD, TBCK,
TBL2, TBPL1, TBX3, TBX5, TBX5-AS1, TCAF1, TCAIM, TCAM1P, TCEA1, TCEA2, TCEAL4, TCEAL9, TCEANC2, TCERG1, TCF19, TCF3, TCF4, TCF7L1, TCHP, TCN2, TCOF1, TCP1, TCP11L1, TCTN1, TCTN2,
TCTN3, TDG, TDP1, TDP2, TDRD7, TEAD1, TEAD2, TEDC1, TEDC2, TEDC2-AS1, TEF, TEFM, TEKT2, Telomerase-vert, TENM4, TENT2, TENT5B, TENT5C-DT, TEPSIN, TERC, TERF1, TESK2, TEX10, TEX14, TEX2,
TEX30, TFAP4, TFCP2, TFDP1, TFDP2, TFG, TFPI2, TFPT, TGFB3, TGFBR1, TGIF1, TGIF2, TGOLN2, THADA, THAP1, THAP10, THAP12, THAP2, THAP4, THAP5, THAP6, THAP7, THAP7-AS1, THAP8, THAP9,
THAP9-AS1, THBS3, THBS3-AS1, THEM4, THEM6, THG1L, THOC1, THOC2, THOC5, THOC6, THUMPD3, THUMPD3-AS1, THYN1, TIA1, TIAL1, TIAM1, TIAM1-AS1, TICRR, TIFA, TIGD1, TIGD3, TIGD4, TIGD7, TIMM10, TIMM10B,
TIMM17A, TIMM17B, TIMM21, TIMM22, TIMM23, TIMM23B, TIMM50, TIMM8A, TIMM8B, TIMM9, TINF2, TIPIN, TJAP1, TK1, TK2, TKFC, TLCD1, TLCD3B, TLE1, TLE1-DT, TLE4, TLK1, TLN1, TLN2, TLNRD1,
TM2D1, TM2D2, TM4SF19-AS1, TM9SF1, TM9SF4, TMA16, TMA7, TMBIM4, TMBIM6, TMCC2, TMCO1, TMCO4, TMCO6, TMED1, TMED10, TMED2, TMED5, TMED7, TMED7-TICAM2, TMED9, TMEM101, TMEM102, TMEM107, TMEM109, TMEM109-DT,
TMEM11, TMEM11-DT, TMEM116, TMEM120A, TMEM121, TMEM123, TMEM126B, TMEM128, TMEM129, TMEM138, TMEM141, TMEM143, TMEM147, TMEM147-AS1, TMEM160, TMEM161B, TMEM161B-DT, TMEM167A, TMEM168, TMEM169, TMEM170A, TMEM175, TMEM18, TMEM183A, TMEM186,
TMEM187, TMEM200B, TMEM203, TMEM205, TMEM208, TMEM209, TMEM217, TMEM222, TMEM230, TMEM234, TMEM242, TMEM245, TMEM248, TMEM255B, TMEM256, TMEM258, TMEM263, TMEM263-DT, TMEM267, TMEM30A-DT, TMEM33, TMEM39A, TMEM39B, TMEM41B, TMEM43,
TMEM45A, TMEM53, TMEM59, TMEM60, TMEM62, TMEM63B, TMEM65, TMEM67, TMEM68, TMEM69, TMEM70, TMEM74, TMEM79, TMEM87A, TMEM91, TMEM97, TMEM9B, TMF1, TMPO, TMPO-AS1, TMPOP2, TMSB10, TMSB15A, TMTC1, TMTC3,
TMUB2, TMX1, TMX2, TMX2-CTNND1, TMX3, TNFAIP1, TNFAIP8, TNFRSF10B, TNFRSF10C, TNFRSF10D, TNFRSF14, TNFRSF19, TNFRSF8, TNFSF13, TNK2, TNKS, TNKS2, TNKS2-DT, TNPO1, TNPO2, TNPO3, TNRC6A, TNRC6B, TNRC6C, TNS1,
TOB1, TOB2, TOGARAM1, TOLLIP, TOM1, TOMM22, TOMM40, TOMM40L, TOMM5, TOMM6, TOMM7, TOMM70, TONSL, TOP1, TOP2A, TOP3A, TOPBP1, TOPORS, TOR1A, TOR1AIP1, TOR1AIP2, TOR2A, TOR3A, TP53, TP53BP1,
TP53BP2, TPBG, TPCN1, TPD52L2, TPGS1, TPI1, TPI1P2, TPM3, TPP1, TPP2, TPR, TPRA1, TPRKB, TPX2, TRA2A, TRA2B, TRADD, TRAF3IP2-AS1, TRAF7, TRAFD1, TRAIP, TRAK1, TRAM1, TRAPPC1, TRAPPC13,
TRAPPC2B, TRAPPC3, TRAPPC4, TRAPPC6A, TRAPPC8, TRAPPC9, TRCR1, TRDMT1, TREX1, TREX2, TRIAP1, TRIM11, TRIM23, TRIM26, TRIM33, TRIM35, TRIM36, TRIM37, TRIM41, TRIM44, TRIM45, TRIM47, TRIM5, TRIM52, TRIM59,
TRIM59-IFT80, TRIM68, TRIP10, TRIP11, TRIP12, TRIP13, TRIQK, TRIR, TRMO, TRMT1, TRMT10C, TRMT11, TRMT112, TRMT13, TRMT2A, TRMT44, TRMT5, TRMT6, TRMT61A, TRMT61B, TRNAU1AP, TRNT1, TROAP, TRPC4AP, TRPT1,
TRUB1, TRUB2, TSC1, TSC22D1, TSC22D1-AS1, TSEN15, TSEN2, TSEN34, TSHZ3, TSLIG1, TSLIG3B, TSN, TSNAXIP1, TSPAN11, TSPAN31, TSPYL1, TSPYL2, TSPYL4, TSR2, TSR3, TSSC4, TSSK6, TSTD2, TTBK2, TTC12,
TTC12-DT, TTC21A, TTC21B, TTC23, TTC23L, TTC28-AS1, TTC3, TTC31, TTC32, TTC33, TTC39C, TTC39C-AS1, TTC41P, TTC7A, TTC9C, TTF1, TTF2, TTI1, TTK, TTLL12, TTLL5, TTLL9, TUB, TUBA1A, TUBA1B,
TUBA1C, TUBA3FP, TUBB, TUBB2B, TUBB3, TUBB4B, TUBD1, TUBE1, TUBGCP3, TUBGCP5, TUFM, TULP3, TUSC1, TUSC2, TUT1, TWF2, TWF2-DT, TWIST1, TWSG1, TWSG1-DT, TXLNA, TXLNB, TXLNG, TXN, TXN2,
TXNDC11, TXNDC12, TXNDC15, TXNDC16, TXNDC17, TXNDC9, TXNL1, TXNL4A, TXNL4B, TXNRD1, TXNRD2, TYK2, TYW2, TYW3, TYW5, TZMP1, U2AF1L4, U2AF2, U2SURP, U2SURP-AS1, U47924.2, UACA, UBA1, UBA52, UBA6,
UBA6-DT, UBAC2, UBAC2-AS1, UBALD2, UBAP1, UBAP2, UBAP2L, UBB, UBC, UBE2B, UBE2C, UBE2D3, UBE2F, UBE2F-SCLY, UBE2I, UBE2J1, UBE2L3, UBE2M, UBE2N, UBE2Q1, UBE2R2, UBE2S, UBE2T, UBE2V1, UBE2V2,
UBE2W, UBE2Z, UBE3A, UBE3B, UBE3C, UBE3D, UBE4A, UBE4B, UBIAD1, UBL5, UBL7, UBL7-DT, UBLCP1, UBN1, UBP1, UBQLN1, UBQLN1-AS1, UBR2, UBR4, UBR7, UBTF, UBXN11, UBXN2A, UBXN4, UBXN6,
UBXN8, UCHL5, UCK1, UCP2, UFC1, UFD1, UFD1-AS1, UFM1, UFSP2, UGDH, UGDH-AS1, UGGT1, UGGT2, UGP2, UHRF1, UHRF2, UIMC1, ULBP2, ULBP3, ULK4, UMAD1, UNC45A, UNC50, UNG, UPF2,
UPF3B, UQCC2, UQCC3, UQCC6, UQCR10, UQCR11, UQCRB-AS1, UQCRC1, UQCRC2, UQCRFS1-DT, URM1, USE1, USF1, USO1, USP1, USP11, USP13, USP14, USP15, USP2, USP21, USP22, USP3, USP31, USP32,
USP35, USP36, USP37, USP38, USP38-DT, USP39, USP4, USP40, USP42, USP45, USP47, USP48, USP5, USP51, USP53, USP54, USP8, USP9X, USPL1, UTP11, UTP15, UTP23, UTP3, UTP6, UTS2B,
UVRAG, UXS1, UXT, UXT-AS1, VAC14, VAMP1, VAMP2, VAMP8, VAPB, VARS2, Vault-3, VAV2, VCF2, VCL, VCP, VCPIP1, VCPKMT, VDAC2, VESTAR, VEZT, VILL, VIM, VIM-AS1, VKORC1, VMA12,
VMA21, VMA22, VMAC, VMP1, VPS11, VPS13A, VPS16, VPS25, VPS26A, VPS26B, VPS26C, VPS29, VPS33A, VPS35, VPS35L, VPS39, VPS41, VPS45, VPS4B, VPS50, VPS52, VPS54, VRK1, VRK3, VTA1,
VTI1A, VTRNA2-1, VWA3B, WAC, WARS2, WARS2-AS1, WAS, WASF1, WASF2, WASHC2A, WASHC2C, WASHC2FP, WASHC3, WASHC4, WASHC5, WASL, WASL-DT, WBP1, WBP11, WBP2, WBP4, WDFY2, WDFY3, WDFY3-AS2, WDHD1,
WDPCP, WDR1, WDR11, WDR11-DT, WDR13, WDR18, WDR26, WDR27, WDR3, WDR31, WDR33, WDR36, WDR37, WDR4, WDR43, WDR45, WDR45B, WDR46, WDR48, WDR53, WDR54, WDR59, WDR6, WDR62, WDR7,
WDR70, WDR73, WDR74, WDR75, WDR76, WDR77, WDR81, WDR82, WDR83, WDR83OS, WDR87, WDR89, WDR90, WDR93, WDSUB1, WDTC1, WEE1, WEE2-AS1, WHR1, WIPI1, WIZ, WLS, WNK1, WNT5B, WNT7B,
WRAP53, WRN, WRNIP1, WTAP, WWOX, WWP2, WWTR1, WWTR1-AS1, XAB2, XBP1, XDH, XIST, XKR6, XKR9, XNDC1N, XPC, XPNPEP3, XPO1, XPO5, XPO6, XPOT, XRCC1, XRCC2, XRCC3, XRCC4,
XRCC5, XRCC6, XRRA1, XTBD1, XXYLT1, YAE1, YAE1-DT, YAF2, YAP1, YARS1, YARS2, YBX1, YDJC, YEATS4, YES1, YIF1A, YIPF3, YIPF5, YIPF6, YJU2, YLPM1, YME1L1, YOD1, YPEL3, YPEL5,
YTHDC1, YTHDC2, YTHDF2, YTHDF3, YWHAE, YWHAG, YWHAH, YWHAQ, YWHAZ, Y_RNA, Z93241.1, Z93930.2, Z94721.1, Z99774.1, ZAR1L, ZBED11, ZBED5, ZBED5-AS1, ZBED6, ZBED8, ZBED8L, ZBTB1, ZBTB10, ZBTB11, ZBTB11-AS1,
ZBTB14, ZBTB20, ZBTB21, ZBTB25, ZBTB35, ZBTB37, ZBTB38, ZBTB4, ZBTB41, ZBTB43, ZBTB44, ZBTB44-DT, ZBTB45, ZBTB49, ZBTB5, ZBTB9, ZC2HC1C, ZC3H10, ZC3H11A, ZC3H13, ZC3H14, ZC3H15, ZC3H18, ZC3H3, ZC3H4,
ZC3H6, ZC3H7A, ZC3HC1, ZCCHC17, ZCCHC18, ZCCHC2, ZCCHC24, ZCCHC4, ZCCHC7, ZCCHC8, ZCCHC9, ZCRB1, ZCWPW1, ZCWPW2, ZDHHC12, ZDHHC16, ZDHHC17, ZDHHC24, ZDHHC5, ZDHHC6, ZDHHC7, ZEB1, ZEB1-AS1, ZER1, ZFAND5,
ZFAS1, ZFC3H1, ZFHX3-AS1, ZFP28, ZFP28-DT, ZFP3, ZFP3-DT, ZFP36, ZFP36L1, ZFP36L2, ZFP69B, ZFP90, ZFP91, ZFPL1, ZFYVE1, ZFYVE16, ZFYVE19, ZFYVE21, ZFYVE27, ZGRF1, ZIK1, ZKSCAN1, ZKSCAN2, ZKSCAN4, ZKSCAN5,
ZKSCAN8, ZMAT5, ZMIZ1, ZMPSTE24, ZMYM1, ZMYND12, ZMYND19, ZMYND8, ZNF10, ZNF100, ZNF101, ZNF106, ZNF107, ZNF112, ZNF114, ZNF132, ZNF133, ZNF136, ZNF138, ZNF14, ZNF140, ZNF141, ZNF142, ZNF143, ZNF143-AS1,
ZNF146, ZNF148, ZNF16, ZNF160, ZNF165, ZNF175, ZNF18, ZNF180, ZNF184, ZNF19, ZNF195, ZNF2, ZNF200, ZNF202, ZNF207, ZNF211, ZNF213, ZNF213-AS1, ZNF214, ZNF215, ZNF217, ZNF219, ZNF221, ZNF224, ZNF225,
ZNF225-AS1, ZNF226, ZNF227, ZNF229, ZNF230, ZNF230-DT, ZNF232, ZNF232-AS1, ZNF235, ZNF239, ZNF24, ZNF248, ZNF250, ZNF251, ZNF252P, ZNF252P-AS1, ZNF253, ZNF254, ZNF256, ZNF257, ZNF26, ZNF260, ZNF263, ZNF266, ZNF267,
ZNF268, ZNF271P, ZNF273, ZNF274, ZNF284, ZNF287, ZNF292, ZNF3, ZNF300, ZNF302, ZNF317, ZNF32, ZNF320, ZNF324, ZNF324B, ZNF326, ZNF331, ZNF335, ZNF337-AS1, ZNF33B, ZNF341-AS1, ZNF343, ZNF345, ZNF346, ZNF35,
ZNF354B, ZNF354C, ZNF358, ZNF365, ZNF367, ZNF37A, ZNF37BP, ZNF383, ZNF384, ZNF391, ZNF397, ZNF398, ZNF407, ZNF408, ZNF41, ZNF410, ZNF414, ZNF417, ZNF418, ZNF426, ZNF426-DT, ZNF429, ZNF43, ZNF430, ZNF431,
ZNF432, ZNF433, ZNF433-AS1, ZNF436, ZNF436-AS1, ZNF438, ZNF44, ZNF441, ZNF442, ZNF443, ZNF446, ZNF45, ZNF451, ZNF460, ZNF460-AS1, ZNF461, ZNF473, ZNF480, ZNF484, ZNF486, ZNF487, ZNF490, ZNF492, ZNF493, ZNF497,
ZNF501, ZNF502, ZNF503, ZNF503-AS2, ZNF506, ZNF507, ZNF511, ZNF512, ZNF513, ZNF514, ZNF518A, ZNF519, ZNF524, ZNF530, ZNF532, ZNF540, ZNF543, ZNF544, ZNF547, ZNF548, ZNF549, ZNF551, ZNF559, ZNF559-ZNF177, ZNF561,
ZNF561-AS1, ZNF562, ZNF563, ZNF564, ZNF565, ZNF566, ZNF567, ZNF568, ZNF56P, ZNF57, ZNF571-AS1, ZNF573, ZNF574, ZNF576, ZNF577, ZNF580, ZNF581, ZNF582, ZNF582-DT, ZNF583, ZNF584, ZNF585B, ZNF586, ZNF587B, ZNF589,
ZNF592, ZNF594-DT, ZNF598, ZNF605, ZNF606, ZNF606-AS1, ZNF610, ZNF611, ZNF613, ZNF614, ZNF615, ZNF616, ZNF619, ZNF621, ZNF622, ZNF626, ZNF627, ZNF628, ZNF629, ZNF638, ZNF639, ZNF644, ZNF646, ZNF649, ZNF649-AS1,
ZNF653, ZNF66, ZNF660, ZNF665, ZNF667-AS1, ZNF668, ZNF669, ZNF670, ZNF670-ZNF695, ZNF671, ZNF672, ZNF675, ZNF678, ZNF680, ZNF681, ZNF682, ZNF684, ZNF687, ZNF687-AS1, ZNF688, ZNF689, ZNF691, ZNF691-DT, ZNF692, ZNF692-DT,
ZNF695, ZNF697, ZNF70, ZNF700, ZNF701, ZNF708, ZNF710, ZNF713, ZNF714, ZNF718, ZNF721, ZNF724, ZNF726, ZNF730, ZNF736, ZNF738, ZNF74, ZNF746, ZNF747, ZNF747-DT, ZNF75A, ZNF76, ZNF764, ZNF765, ZNF766,
ZNF770, ZNF772, ZNF775, ZNF776, ZNF778, ZNF782, ZNF784, ZNF785, ZNF789, ZNF790, ZNF790-AS1, ZNF791, ZNF799, ZNF8, ZNF8-DT, ZNF8-ERVK3-1, ZNF805, ZNF808, ZNF814, ZNF821, ZNF823, ZNF826P, ZNF829, ZNF83, ZNF830,
ZNF833P, ZNF837, ZNF843, ZNF85, ZNF850, ZNF850-DT, ZNF860, ZNF875, ZNF876P, ZNF878, ZNF880, ZNF891, ZNF90, ZNF91, ZNF92, ZNF93, ZNFX1, ZNHIT1, ZNHIT2, ZNHIT3, ZNRF2, ZNRF3, ZNRF3-AS1, ZRANB2, ZRANB2-DT,
ZRANB3, ZSCAN12, ZSCAN16-AS1, ZSCAN18, ZSCAN2, ZSCAN23, ZSCAN25, ZSCAN26, ZSCAN30, ZSCAN5A, ZSCAN5A-AS1, ZSCAN9, ZSWIM1, ZSWIM8, ZSWIM9, ZW10, ZWILCH, ZWINT, ZYX, ZZEF1

Factor: RBL2 (RB transcriptional corepressor like 2)
